Organism: Dictyostelium discoideum
Source: Gene Ontology annotations
Aspect: biological process
Evidence codes: ISS sequence or structural similarity

Genes annotated directly (1):
- msh3 (DNA mismatch repair protein): acts upstream of or within, ISS

GO term: removal of nonhomologous ends
The removal of nonhomologous sequences at the broken 3' single-strand DNA end before DNA repair synthesis can occur.
Identifier: GO:0000735
Parent terms: is a DNA metabolic process
